ZNF18 (zinc finger protein 18)
Homo sapiens, ChEA3 tissue library, prostate

Content: genes co-expressed with the factor in samples of this tissue

Co-expressed genes (300):
ELAVL4, GEMIN8P4, HTR6, RP11-446E24.4, RP11-475E11.9, TAS1R1, MPL, GTF2IRD2P1, HSD3B2, MSH4, RP11-184I16.3, NBPF4, RP5-1115A15.2, CACNA1F, RP5-882O7.1, HSPE1P27, TMEM222, RP11-132G19.3, RP4-591B8.2, TTC9B, RP5-994D16.12, RPL23AP85, RP4-665N4.4, AL357140.1, RP5-882O7.4,
CLCN3P1, HMGB3P10, STARD6, RP13-279N23.2, RP4-654C18.1, RP11-386I14.2, MTND2P29, RP11-426L16.10, EPS8L3, RP11-431K24.2, APOF, RP4-758J24.4, GABRD, RP11-414C16.1, HSPB9, RP11-342M1.7, RP11-76N22.1, VDAC2P3, HSPE1P10, LRRC37A12P, RPL7P8, PGAM1P11, GAPDHP74, RP11-157D18.2, SCNN1D,
CELA2B, BTBD6P1, ARL5AP3, UNC45B, RP13-15M17.1, MEAF6, CHIAP3, RP4-730K3.3, RNF135, POU3F1, RP1-134O19.3, SCB-64M4.1, RP11-201O14.2, RP5-1065J22.4, RP11-26H16.1, CCDC172, CCNB1IP1P1, GAPDHP27, CARM1LP, PLA2G12AP1, RP4-713B5.2, CDCP2, UOX, DNAI3, NT5C1A,
ZSCAN20, DLGAP3, FAAH, RP11-430L17.1, EIF5AP2, AKNAD1, RP4-603I14.3, RP1-39G22.4, RP4-657E11.10, DYNLT5, UBE2V2P3, FAM178B, ZNF859P, WDR47, TMEM82, FSHR, ESPNP, RP4-631H13.6, WASH4P, AC138035.3, RP4-533D7.3, RP4-803A2.2, BRI3P1, DNAJC19P7, CHD5,
RP11-927P21.9, PSAT1P3, RP4-714D9.4, RP11-429P3.2, SAMD7, RP11-5P18.1, RP11-687F6.4, CELA2A, RP1-159A19.3, RP11-496D1.2, PAX4, CD300LD, RP11-487E1.2, RP11-96L14.7, RP11-216N21.2, ACTG1P20, NDUFB4P8, RP5-891H21.5, C8orf74, OXCT2P1, CPLX4, RP11-496H15.2, NENFP1, SNRPFP2, CRIPTO3,
RP11-223J15.2, RP11-163G10.4, RP11-345P4.11, RPL23AP19, RP11-54O7.10, RP11-293K19.1, EPHX4, A3GALT2, RP4-700A9.1, NBPF6, ZBTB48, TMEM210, HDAC1, RPL15P1, AP001052.1, PGBP, AADACL4, KNCN, TLR12P, DPEP2, LYL1, ZNF781, RPL7P7, CROCCP1, NDE1P2,
HSD3BP5, IARS2P1, ACAP3, CATSPER4, RPS26P31, GUCA2A, TMEM278, CELA3B, PRSS40A, SDF4, B3GALT6, RP11-456J20.1, CT55, RP4-609E1.2, KRT18P57, RP11-422P24.9, GJA4, CALR4P, RP11-310N16.1, MYBPHL, PRDX3P2, HES4, BSND, RP11-163G10.2, RPL34P1,
UBE2J2, RP11-275F13.3, TMEM125, EEF1GP7, MIIP, DPH5, LRRC10, RPL6P2, RPL23AP17, AC004158.1, ADGRF5P1, KLHL17, NAP1L4P1, RPS15AP6, RP1-224A6.8, SNTG1, CYLC2, AC243945.1, TTBK1, OSCP1, PRKCZ, RP11-376N17.4, L1TD1, GAPDHP33, USP9YP4,
CCDC163, MAGEB10, TPI1P1, CLEC4C, MAP1LC3BP1, RTCA, RP11-330C7.3, UBE2V2P4, WFDC12, NOC2LP2, SPCS2P4, SLC45A1, ZSWIM5, PARS2, GS1-124K5.2, EXTL2, CAGE1, RP11-312B8.2, AL445183.1, PEX14, RP5-1155K23.4, DNAJC6, RP11-40H20.5, C1orf210, RP11-335E14.1,
PPP1R8P1, MMEL1, RP4-740C4.5, AIRIM, GLRA2, CORT, HSFY1, SPATA32, DDX11L1, RP1-317E23.6, SLC25A6P3, RBMX2P3, RP4-641G12.3, OR8S1, PSORS1C1, RP11-460G11.2, RP11-460I13.6, PANK4, KTI12, OR6K1P, RP11-4K3__A.3, TRNAU1AP, RASGRF1, ALDH4A1, LEKR1,
ANAPC10P1, NPAP1P2, LRRC37A5P, PLEKHN1, PSG5, MT1XP1, ZFP69B, HMGN2P15, RP11-624J6.2, ABHD6, NANOGP1, NGF, ARIH2OS, HECTD3, SYT6, PIGV, RPS26P47, INTS11, TSPAN16, RP11-82H13.2, TAFA3, TMEM143, DNASE2B, TIE1, COL24A1,
RP11-346M5.1, TLCD4-RWDD3, RP11-404P21.8, CYP21A1P, MUTYH, C1orf216, BMP8B, TEX38, PROK1, ADPRS, RP11-77K12.7, ZMYND12, TMEM39B, HNRNPA1P68, C1QTNF12, DNAAF6, GPATCH3, KIF17, CCDC24, GIPC2, ATP23, RP4-633I8.3, GRK7, EIF2S2P5, AGMO
